# Perichondrial embryonic skeletal stem cell, Bone marrow

Organism: Homo sapiens
Source: CellMarker 2.0
Tissue: Bone marrow
Condition: normal

Marker genes (1):
- CADM1 (cell adhesion molecule 1): experiment (PMID 33473154)

Papers: Dissecting human embryonic skeletal stem cell ontogeny by single-cell transcriptomic and functional analyses. Cell research 2021 (PMID 33473154)
